POU5F1B
Homo sapiens, Harmonizome dataset JASPAR Predicted Human Transcription Factor Targets 2025

Link: https://ncbi.nlm.nih.gov/gene/5462
Set type: transcription factor
Association: target gene-transcription factor associations predicted using known transcription factor binding site motifs
Measurement: association by computational motif search

Genes (2500):
ZNF430 H4C15 H3C7 CST8 CTSC AKR1C1 OR4F17 CNKSR2 PPP4R4 MYRFL PRR20E H2BC4 API5 COPS2 OR4C6 OTOL1 GYPE DLC1 RGS1 MAGEA8 MACIR CDC16 LINC02762 BTN3A3 OR4M2B
SUCNR1 ZNF532 OR11H4 DNTT FTO IBSP KRTAP20-2 P2RY14 OR8G1 DEFB107B OR8H3 OR2AK2 LIPH BMP2 CDH19 ZNG1E KRT222 ASB4 DTNA CHGA EHF EVI5 ITGA10 OR5H1 IL15
USP14 NT5C1B-RDH14 EYS OR10G8 FOXR1 FAM110B ADAMDEC1 OR5M11 ADGRL2 SLC15A5 SLC38A1 NSRP1 FMO4 OR5AC2 ARID1B ZBBX CD163L1 NCAM1 MPZ GOLGA1 OR8U1 KERA SLC4A4 SPECC1L DUT
MAP2K5-DT KCNK2 OR51F2 SMC4 PRDX5 OR5T2 TMEM52B CCDC54 KRTAP13-4 DYNLT5 UBAP1L OR5D13 XIRP2 OLR1 COBLL1 ADGRL4 DEFB112 OR52B4 PLPPR2 POU1F1 HSF2 ZRANB1 WASH8P ADAM20 CDC73
CP TFEC MROH9 ERBIN OR5B12 SRFBP1 POM121L12 DPF2 NME9 CSRNP3 PRPSAP2 DPPA3 FSTL5 FXR1 TAAR1 CSTA OR6C75 IDS EIF2S3B RRH OR10J1 PCDHA11 IGSF6 PCDHA6 OR2L2
OR8H1 OR5D14 OR4C15 CD200R1 LRIT3 CMKLR2 GJA9 IRF2-DT HEPACAM2 ICOS FCRLB MUC15 CRISP3 P2RY13 DMTF1 OR13A1 RHAG ANKUB1 GPR22 HTATIP2 H2AC11 PROX2 AICDA PREX2 OSTN
FBN2 HTN1 OR4C3 RBM44 AGR2 SPACA3 CLRN3 TAS2R30 KRT26 CREB5 MEP1A KRTAP22-2 ABCA9 YY2 TRIM49 FAM47B CYP7A1 OR4P4 OR5H15 SPINT4 TRMT9B SERPINI2 DGKB HJV IL33
LYRM7 UGT2A2 AFF1 OR4C11 PRL AREG MRNIP XKR3 UBQLNL OR2T5 TCEAL6 POLR3G SLC39A8 OR4Q3 EPYC KCNE2 CSF2RA PCDHGA6 SERPINE3 MPZL3 TAAR8 ARHGAP11A-SCG5 HIVEP2 PTRH2 PCDHA2
COPS5 OR4M1 MAT2B SFRP4 EYA1 CHRNA9 SLAMF7 SERTM2 CEP97 TAS2R5 SPOCK1 NLGN4Y OR2M3 COLEC10 FOXR2 PPM1D CDH13 B3GNT6 IMPG2 SPMIP11 INSL4 CDH18 STAT1 EPS8 CHD3
OR5H6 IFNW1 KCNMB3 KLRF2 FASLG GLYAT CRISP1 OR1J4 OR6C2 OR2L3 UGT3A1 LMO3 SERPINB13 RNLS P2RY10 FAM13B CFH MRLN EFCAB13 H2AC4 OR2L8 TTC5 TSPAN19 LRRIQ1 SLITRK6
CD163 CPAMD8 OR1Q1 ZNF391 SPDYA HLA-DPA1 SPDL1 RTN4IP1 CCDC91 OR6C74 GPM6A GSTO1 VNN2 OR5P3 EQTN OR5K4 RBM33-DT ZNF608 RBMS3 COL19A1 ERICH2 KIAA0408 NTMT2 KPNA2 PSEN2
SPATA45 TSHB PPP1R2B CFHR3 KCNRG TRPS1 OR4K14 HBB REXO2 KCNJ13 DSG4 TSR2 ZYG11A TLR7 OR10A7 PDHX ABCA6 TNFSF13B OR2C3 DYNAP INPP4A TMLHE OR6C3 AP4S1 FAM25G
CMKLR1 PPP1R42 MYOT OR5L1 TLR2 SMCO1 PCDHA5 TNIP3 SCAF1 PRRC2A EGLN2 ADNP2 CACFD1 TRMT112 PMS2 SMIM19 AZGP1 SPMIP8 RGS21 AMY2B CDK16 TRHDE HTN3 PRR32 OR14A16
HIPK1 PRR23D2 CCR2 RANBP3L PPP1R9A FBXL5 ZBED11 WDPCP EVI2B POLR1B OR52J3 PHF11 VTA1 GLIS3 ACSM3 OR5AL1 FLYWCH1 PPT1 PCDHGB6 PALD1 SLCO1B3-SLCO1B7 LRRD1 PSMA7 MSR1 ANKS4B
BMX MICAL1 HAPLN1 DMD ANK2 EPCIP FAM47C OR11H12 CASP5 SPRR2B SLC39A10 PCDHB1 TRPA1 SMIM23 SGCG OR14K1 TRIM26 CRYM BPI OR12D2 NUP133 FOXN2 CLEC4G C8A KRTAP6-2
OR51V1 TRPC6 GEN1 TFAP2D MS4A4E SUMF2 PCDHB5 AADAC SOSTDC1 SERPINB4 DGUOK WDR36 VWA2 PCDHB12 COMMD10 COL3A1 PI4KB SERINC2 SMARCA5 IGFN1 OR5D18 STX19 VN1R2 CELA1 OR8S1
CFAP299 LDHB PCDHGA11 KCNF1 IL36RN OR14J1 OR2G6 PRR27 HECTD2 ATP5PO ZIM3 STK35 MAGED2 OR8G3 KRTAP19-3 EPG5 CALHM5 GTF2H2C DDI2 RPL23 NUDT15 HBS1L VCF2 GRAMD2B STS
RAB33B MCF2 BCO2 FAM184A LRRC3 FGL1 BCL11B OR4K17 TRIM64B SAP30 TLR4 ANKRD37 RNF146 LRRC17 IL21 CLDN12 PCDHA3 TRO ARHGEF26 FERRY3 PRRG4 OR4C16 PRCP COA6 CFAP74
OR13C8 SCN8A ZNF445 OR4A5 VPS41 NSF SPMIP7 LRRN3 MANEA MRGPRX4 DNM3 ZSCAN23 PCDHGC3 CLCN3 CAMK2B NMUR2 AGAP4 OLIG1 OMD TAAR6 SLCO2B1 OR56B2 GPD1L PPDPFL GPR141
CATSPERB ABCA10 DDX3Y DRC8 MAGED1 HSFY2 TAAR9 CUZD1 TBC1D22A ARMCX5-GPRASP2 TIMD4 OTX2 PWWP3B TCTN2 GLMN CARD6 BUB1B-PAK6 SGCZ ARHGAP11B TAF13 LRRC66 LILRB1 BABAM2 ABI3BP REG3G
ANTXR2 IL2RA QRSL1 WTAP CFHR4 LYPLAL1 MRPL33 CCDC172 KLRC2 CDC14A DEFB114 ZNF268 SPEF1 CCL8 OR14C36 GPR87 SLC9B2 LGSN SNTN PECR ZXDB TRAT1 OR13G1 GYPB OR5D3
SLCO1B1 UBE2NL KRTAP4-9 SLC22A9 MMP8 CYP4Z1 OR10H3 LYZL1 OR4N5 TBCEL LINC02854 EXOC1 MKRN2OS OR2A14 OR1L6 SLC7A13 ANXA10 CPE TCEAL2 SRI STK17A FMC1-LUC7L2 SERPINB8 DOC2A TSLP
OR5B17 ALDH8A1 CD200R1L ZNF275 PRDM9 OR10G4 STK31 MAPK4 DBF4B SHOC2 KCNU1 OR6C68 BPY2C EVA1A IL2 CLRN1 NXPE4 LAMB4 UBE2E3 MMP12 CD83 CARD18 CENPW TAS2R16 EEF1A1
MALRD1 RNF7 ABCB1 DCAF8L2 VWA3B MCU RTL3 KRTAP19-7 SERF1A SERF1B OVCH2 PSMD1 TMIGD3 ZSCAN16 HECA OR5AK2 NFATC4 MARCO OR5J2 COPS3 LPA TANK PDE8B TRIM49D2 DDX18
PHC1 ZNF543 IYD SOCS4 H2AC6 AIMP2 JAM3 CROCC GPRC5D BPIFB4 KIF20B CADM1 TRPC1 LARP4 SPRR2D DLX1 ARHGEF33 KCNJ6 TRIM42 DAB2 LDB2 ANGPTL7 FRMPD4 MRPS35 APELA
DIRAS3 TESPA1 H2AL3 KRT20 FYRD1 CPA5 SPIN2A TNPO1 MORC1 NIFK TAS2R10 PCDHGA5 DYTN ZMPSTE24 RERGL CEP41 CSNK2A2IP AFTPH KCNJ1 EFR3A BEST3 LAMP5 OR11H1 DDR1 RXRG
ABCG1 ZEB2 GLYATL1B NMBR IL1B NEUROD6 WASHC4 GPR15 UBQLN2 ATAD5 CNTNAP2 ARMCX5 ATF6 CPSF6 APOBEC1 SPRR2A SLITRK3 POSTN SLFN12 GNAI3 METTL9 VRK2 H2BC21 H2AC20 FSBP
TMC3 SYMPK CTSV KNL1 SPDYE5 SPDYE21 MS4A2 MAPT PRODH ASIC2 FGF16 LGALS9C WFDC8 SMAD1 KRT12 CR1 SMIM20 TRIQK IFNA8 PCDHGA10 WNT16 MYH8 ZNF317 FAAH2 ITGA6
TDP1 ASDURF RAB3C SPARCL1 MAGEA9 ARSH HFE KCTD4 IARS1 POF1B ESR2 VN1R4 NSMCE2 ZNF614 ATF7IP GCM1 TCEAL1 CD1E FCRL3 GUCY2D PTN FBXO25 FBXO28 CSRP1 VAPB
MT1F KRT28 FAM135A COX7B MXD1 CMTM8 CYP3A5 ZNF844 SLC4A1 C1D SCYGR6 THEMIS NEO1 NOAZFP DNASE1L3 GLRB OR4C45 WFDC9 KRT7 RBM7 CCL15 RGS9BP GMNC TSPO2 ZBTB1
PPP2R2B ARHGAP42 MED7 MYL1 KRTAP20-1 SMG8 H2BC9 PTPRB CFAP126 NPIPB12 OR13F1 EIF2S3 VSIG1 SLC10A5 DEFB127 PCTP CBR1 PCDHGA1 ZCRB1 NPVF TMPRSS11D SMIM18 GZMA PTTG2 NDE1
MARF1 CUL4B LRRC4C TAS2R8 OR6P1 NEDD4L DCN FAM209A OR5AR1 LRRC69 NUP35 MTX2 TRNAU1AP DNAAF4 ZNF729 EHD3 CAPN14 KRTAP21-2 SDCBP GDF10 RGS20 PATE2 COL28A1 TMCC2 APLP2
BASP1 ANKRD6 PRH2 OR14L1 UBN2 ZNF549 UBE3C ZFP1 PRKAB1 PRKG1 OAS1 C1QTNF9 OR6N1 IFNA1 SGCB TGFBR2 OR1J1 SNRK XCL1 MGAT4C ZFP42 PCDHA13 OR6C70 ZNF85 SYTL5
SSR3 POU2AF2 CRISP2 CYP4A22 MGAT5 ZNF691 CNGB3 PLEKHG1 ALG13 TFAP2B TMT1A OLAH OBI1 OR2A42 OR8I2 OR2A5 PFKFB2 TXK MNAT1 CPB1 PCDHA8 SPINK13 OR10A6 SLC38A3 ABCE1
OR5D16 OR2B6 ABCA8 PSMC2 PLEKHM2 ZKSCAN2 ADH7 HNRNPA1L3 BTN1A1 TMED10 KIFAP3 DAOA CAVIN4 OTUD6A PLPPR3 RSL24D1 ASIC5 DYNLT3 FAM153A MAP9 FGF12 ANKRD20A1 UQCRC2 OR51B2 ADGRL3
FCAR CD1C CLEC12A RGS18 PIK3CG C1QTNF2 PSMG4 OR4Q2 HPGDS TBC1D8B OR52E8 XNDC1N FETUB DNAH5 LPAR4 ASAH2 FAABTP IQCJ OR7A17 BCKDHB DCAF11 OR5M1 REP15 SPAG1 STOML3
F9 NSG1 PROX1 OR2T35 ZNF678 SECISBP2 AMY2A STARD3NL LDHD TTR HLA-B OR8B3 FAM216B FAM234B PCDHGA12 SERPINB7 UGT2B15 NPIPA5 GCG NUDT12 PXK CRIPT PCDHB16 IFI16 SPZ1
KIF5A SOD3 COX7A2L GPRC6A LIN7B SERPINF1 PLEKHS1 ZNF211 OR4K13 NPPC FIGNL1 ATP13A3 C4BPA CUBN VPS72 YAP1 MPEG1 OR10Z1 LIPI PLAC1 CCL27 MITF GABRA6 GNAO1 ZNF701
JCHAIN PDZD9 ACKR4 DDI1 OR4B1 ZC3H12D LGALS3 MAT1A DNASE2B CEACAM18 PCDHB8 ZNF546 PBLD MRPL10 LRRC46 SLC16A1 CHAC2 ERCC6 SEMA3A SUCLA2 FAM81B ODF4 IHO1 ZNF572 TAF11L11
SMIM10 MNT DACT1 FAM156B PAPOLA COX7B2 ACSM6 KRTAP19-1 SCAND1 GPHN GBP2 FOXB1 CBLN2 ZNF839 SMARCAD1 SLC47A1 VCPKMT PPFIA4 AGO3 STAMBPL1 CHST7 NUP205 NCOA7 ZNF484 RPN2
SMARCAL1 NCAPG MOBP SERPINB12 LMOD3 PCNX4 SLC38A6 TRMT5 RIC1 SH3BGRL HMGN5 OR5M3 TP63 OR2T33 CRYGS DCPS PDE6H SLC25A46 ATG13 TGM3 ZNF486 ADAM7 DMAP1 CD226 AWAT1
GJB5 PPARGC1A HTR3B ASB17 CRLS1 GNG2 NYAP2 DTHD1 COL4A6 NXPE2 OR5K3 OR10C1 DTX4 HEPN1 PIF1 FANCM SMARCA2 FKBP3 CYP3A7-CYP3A51P ZNF221 UNC93B1 TMEM156 ERCC6L2 OR9Q2 NKAP
SLC5A7 PKD2L2 SUZ12 CPA4 SEH1L METTL21C FNDC7 PTPRF PRPF38A EIF1 FGF7 CCAR1 GPR82 RETREG2 AGPAT4 IFNE GRIK5 SH3RF2 CCNI2 FSD2 TEX101 PSMD7 MTERF1 PAFAH1B1 KCTD3
ST7L CPA2 CCDC198 FAM43A OR6C1 C1QTNF7 DPH2 RFPL4AL1 RPA3 OR9H1 TRIM49B TRIM49C SMCO3 NREP NKTR TMEM212 TCP11X1 CCNA1 FUT9 CENPVL1 CATSPERT BTLA PDPK1 FPGT-TNNI3K SLC27A2
PAGE2 PAGE2B TECTA ARHGEF2 NUTM2G RPS27A SCN2A SULF1 OR10J4 PNPLA1 KRTAP4-6 ZNF136 OR2A1 IL12RB2 GOSR2 IPO5 NME4 NHLH2 PM20D1 MIA3 RFPL4A H3C13 ETDC PNLIP EIF3F
AOC3 TMEM176A POU2F1 DSCAM LRIF1 SOX4 NFIA OR13C9 TEK OR4K5 SLC25A38 STATH SIL1 SPTA1 OR52E5 ZNF664 ATXN3L ARMCX3 GSG1 INSC REPIN1 TCEAL7 PCDHA1 RAD50 AGXT
OR11H7 LDLR COL4A5 CCN5 IGIP PMP2 TAX1BP1 MINDY2 MYPN OR51M1 GRID2 EXOSC10 VWDE ZNF212 IL13RA2 FLG PLN SP2 PLGLB1 USP26 TRAPPC3L OR1S1 NOTCH2 OR51A4 PF4V1
LOC100996750 PCDHGB2 HIGD2B TXNDC9 GRXCR2 ARL13A NRXN1 MGME1 LIN28B BTN3A2 NRG1 PCNP PCDHA7 PLA2G2D MACC1 TFB2M IL23R SLC18A1 ZNF197 SLC40A1 TMPRSS11F CALCRL ANAPC5 LRRC9 OR1L8
SSTR1 TUSC3 KPLCE ATG12 CYLC2 ARGFX OR6C65 UFL1 ANGPTL5 SPIC IKZF3 GPR171 BRIP1 MIER3 ZNF333 ADGRE3 BHLHE41 H1-4 TSSK2 CHMP4B KLRF1 PTMS CRTAM LCE1F PCDHGA9
PMEL SGK1 MICU3 MAGEB18 DEFB108B MORF4L2 ANKEF1 TOPBP1 ZNF143 FBXO9 MSH4 GSTA5 FATE1 CNTNAP4 CCDC179 MPP4 OR13D1 MRPS30 LRRFIP2 RNF138 AQP4 NOX4 GNRH1 SPATA19 LPIN3
TUBB8 PARD3 KLHL12 BPY2B BPY2 XIAP FYCO1 TUBB8B ZNF326 CDH12 BPNT1 FGF13 CLVS2 CNGA3 OR4D10 DEFB131B TRIM51G ANKRD30B PCDHGA4 KRCC1 BTNL8 GPX6 INSL5 COX7A2 STC1
NPEPL1 B3GALT2 CYSLTR1 LRCH4 POLM C5AR1 IGSF5 H2BC18 PURA USP45 REL DENND4C SERPINB6 POU6F1 RRAS LNX1 NOTO MED12 DNAJB6 ARHGEF38 ZNF705A ZNF225 OR4K15 PAQR4 PPP1R10
RNF43 TMPRSS11E FAM229B DNAJC15 JADE2 TRMT44 UBR3 PIGT ADAT2 SPRR2F EID1 MOB4 MLF1 RADX LGR4 ZKSCAN3 S100G SCNN1D H2BC11 HADH RBMX2 IL19 TMEM101 DCSTAMP PBX1
PIN4 ANXA13 HELT ZBED8 GTF3C4 HDGF CHMP7 LPL MYADML2 H2BC3 CTNNB1 LPXN WWC2 A2ML1 RARS1 CDX4 PLEKHG2 RNF40 ATP6V1G3 ZFAND6 STX7 UTP15 ANKRA2 OR51B6 ATAT1
RBPJL NDST4 TGM5 CALHM4 EXD2 TRPM3 RBL1 FKBP1C LGALS9 ATP12A ZBTB42 AKT1 LRRC72 IFIT1B TMEM39A POGLUT1 CASP1 ZNF613 PTH2R OR2A2 S100PBP GNPDA2 SPACA1 ZNF22 MYH14
OR51L1 TAS2R19 GUCY1A1 ZNF536 GRM3 KAT14 SSU72L3 SSU72L5 OR4D6 TRIM77 NECAP1 OR6A2 IL31 NUBP2 SEMA3F PEX39 MTR COPS8 SCYGR3 ASXL1 PRSS37 TLCD4 H2BC12 H2AC12 OR5T1
FAM86B2 SKAP2 MRS2 POU6F2 OPN5 ADA2 TMSB4X PRKCB CYP1A2 CABLES1 ZNF354C PCDHA12 TASOR2 PCDHGB7 LYG1 CFC1 WFDC10A METTL5 ZNF175 ABHD12B PPP3R2 WASHC5 LRGUK SRPRB NUDT4B
JCAD GABRR3 GARIN4 ODAPH ODAM RUBCN AGXT2 OR4D2 SAMSN1 MRPL47 NDUFB5 LRRCC1 LCE7A GRPR ZNF621 RGPD4 OR6C6 AASDHPPT TARS1 SULT1E1 CCDC70 ERBB2 OR3A3 RGMB PNKD
SPINK5 DOK4 UMPS NRP2 AKR1C2 MON1B TMEM178A NBDY ARPP21 SLC37A3 PSORS1C1 NPIPB11 CSTL1 SCCPDH GABRR2 MPP2 TMEM126B NUBPL SLC10A4 SRSF8 GOPC DOP1A GDAP1 PCDHGA7 MYRIP
MYF5 CAPNS1 CMC4 TMOD1 SLC34A2 RXFP2 NECTIN3 KLHL38 TMEM236 PSMC1 GTF2H3 EIF2B1 LNC-LBCS NPY4R2 SFI1 SLC7A2 PLAT BMP5 PCYT1B ZFHX3 NBPF6 PCDHGB3 MAGEA12 CSAG1 OR6Y1
ZNF155 TRIM22 GABPA CRYBG1 MT1X KIF2B MTERF3 FGFBP2 RNF212B FAM110A PMCH TRMO BORCS7 UBN1 TINAG LMO7 FZD6 OR4D11 RRM2 GLT6D1 TTPAL ARSG SNX4 THAP9 IL36G
HSFX3 MYBPC1 PRAMEF13 COL5A2 ETAA1 ANKRD40 TUBG2 NOBOX TMOD4 ZBTB33 BICRAL SPRR2E GNAT3 TAS2R13 DUS4L RNF19A PI3 NAALADL2 NUDT6 OR8J1 RHOXF1 CNTN5 HMGB3 ZNF138 AGPAT5
ZDHHC22 IFIT3 NOX3 SPSB4 WWTR1 OR51G2 CD84 ANP32B SERPINA9 ITFG1 CCP110 MGST3 SMAD5 UBASH3A UGT1A10 ALPK2 VSTM2A OCM2 DTWD1 FAM227B CCDC177 ITM2B ASCL3 OR2I1 SPRY1
MITD1 MRPL30 FBLN5 SLC16A4 SLC22A10 OR1C1 KRTAP22-1 FRK PLEKHO1 EPRS1 NELL2 KRTAP20-3 AP3S2 ITPRID1 CDH10 IFNA7 DCC SYPL2 PPM1E SAYSD1 TPH2 SGTB MYF6 CCDC47 ADGRF4
MAP4K4 NEK1 CAPRIN2 RNASE12 CAPNS2 MBD3L5 OR10X1 ZNF92 SIN3B SATL1 ZNF711 HIF1A PHOX2B ANKRD55 KLHL20 OR2T2 GPR34 COMMD5 RAD51AP1 ZNF681 SELE AHR NVL OR6K3 SPINK1
PRELID3A DEFB105A HSD17B6 SLC1A3 PRNP LMOD2 ST6GALNAC5 CCM2 CDC42SE2 DDX11 DDX50 TEX19 PEX14 ST8SIA3 CAPN8 UGT2A1 THSD1 OR5M9 EME1 MRPL41 MMP26 MCM10 OR5L2 CCDC18 STRIP1
LONP2 EFCAB11 PCM1 ADD3 RNF144A ZNF728 TMEM170A BMPER FRY DIAPH2 OR2T8 RAB14 MUC7 CHIC1 PTX3 DAPK2 EFCAB5 MYLK4 ZNF561 PPP1R12B TMPRSS2 LIX1L PPP1R9B ITGA9 RCOR3
KLHL41 RD3L TSNAX-DT PDE4D SCML4 SCIN CFAP221 TMED7-TICAM2 FANCD2 OR1F1 NDUFC2-KCTD14 REELD1 IGFL4 UGT2B10 ABCG2 RAB27B NDUFS4 TRIM64 CAPN13 OR6C76 MSANTD3 BHMT2 SLC38A11 IRF1 TRIM59
CLEC3A SRPX2 VXN CCDC125 NSG2 BAG3 CXCL6 SLC10A2 TRIM68 LETM2 FSIP1 LNCOG SPDYE14 PYDC1 RIDA NDRG1 SULT1C3 OMG CLEC1B TJAP1 ALKBH3 SNED1 CEPT1 STXBP3 ANKRD53
RBM33 STAT4 OOSP2 GPR12 PDXDC1 SYS1 SPINK7 SGK3 OR51A7 CXCL3 MYCT1 CCDC59 METTL25 OR5H14 CRB1 WDR3 SNX31 TGFB2 ALDH1L2 CASD1 PRPS1L1 KRTAP27-1 RPS6KA6 CD300LG VWA5A
ABCA4 CD1B CCL7 CPM MAS1L CCNA2 RORB CEP83 SDR42E2 RFESD ARID5B KIAA0232 ST18 RPA4 PITX2 ZBTB8A TSPAN32 PIAS1 SPRR5 DDC ZNF705D ECPAS ADGRF5 FSHB KIF3B
RABGAP1L STAP1 CFAP47 TTLL1 TXNIP FBXO40 GJD3 HIVEP1 LANCL3 RGL4 ZNF771 IL4 OR1D5 KCNH7 KLHDC8A CYP2B6 KCNIP1 RNASE11 MARCKS GABRA2 NLRP6 UROC1 TTC8 SULT1B1 TEX11
MMP17 TRMT11 MAST2 TCEANC2 DUSP5 GCNT3 ARG2 FIP1L1 MGMT HRH4 LGALS16 GMPR2 FABP4 HOXA11 KDM1A TEX46 ENAM CCDC185 SLC44A5 SLC35F3 AMOTL1 CDADC1 ZKSCAN8 DMRTA1 SNX10
CFAP73 HSD3B1 CKAP4 ELAC1 AOC2 CPNE2 BTBD8 RGS5 TUBB2B BNIP1 ACVR1B MMP13 BMP6 SMAD4 GJC3 IL18 CD2 PIAS2 RTCB SDAD1 ATP13A5 NRAS OR2F2 OR5I1 JAM2
SLCO1B3 CD101 IFITM2 LMNTD1 AGTR2 KGD4 TMPRSS11A ZNF714 WDR76 MFAP1 DYRK1A HOMEZ OR10D3 ASB14 RFX4 SASH1 GUCA1C OR10K1 GUF1 YIPF7 MFSD11 BCL2L2 TPH1 ALG6 OR51E2
OR51C1 PGBD1 OAZ3 CSN1S1 TRIM51 CRBN GEMIN4 CXCL13 TAS2R40 SEMG1 PRMT1 CYSLTR2 NPIPB6 RNF144B GRIA1 GRHL2 TEX26 CD86 DSG1 OR5A2 HEATR5A MMD2 POLR1H SND1 OAS2
OR2M2 RIMBP2 MYH1 LIPM TPD52 CLDN17 THBS1 OR10K2 OR4S1 CCL4L2 CCL4 SERPINA3 RPL14 SLC45A2 DEK HSFY1 CREB3L4 FREM1 NFIB NXF2B LEUTX SLC2A12 RPAP3 KLF17 MSTN
PTPN2 RHOT1 GNB5 HLTF ECM2 PI4K2A HMGCR CIRBP PTPN22 LIPJ IFNG KLHL15 DSPP CSHL1 TLR8 HNF1A BRMS1L BICC1 OR4N4 OR4N4C MKRN3 USP30 GDPD4 ZFP69 CALHM6
DEFB106A FCGR2B CD69 ANKFN1 MGST1 RBBP8 EMB C1QBP NDUFV2 MAGEB1 PRSS16 IL17RD PSMB6 TP53I3 GMNN MRAS ZDHHC2 FAM47E-STBD1 PRRG1 ARMH2 SLC4A9 ADIPOQ TXNRD1 SSBP1 OR2A12
TMPRSS4 KRTAP19-8 SCHIP1 NAXE KLHL6 CXCL11 PTS UBXN4 CNGA2 SPCS1 MAP2K4 DEFB110 POLR1E KRTAP6-1 CCL23 ZNF880 OR4L1 CACTIN BEND2 PCDHB3 JADE1 SLX4IP EXT2 SUN3 RAP1B
F13B PIBF1 GNAL IAPP ZC4H2 MIURF SLFN14 PLEKHF2 CRISPLD2 TCF12 CFAP36 TMEM225B SMG9 BIRC3 LRRC52 ZBTB35 UNC13C CYGB OR1N2 OARD1 PCDHB4 ABHD4 OR56B1 SCOC DHRS9
PSD4 CYYR1 DDX10 SPATA31A6 TUBA8 ACTR10 DEFB118 CCDC66 ANKRD1 CABP5 CALHM3 CHST4 RINL KRTDAP KCTD16 YIPF5 ACTR2 ZDHHC18 DNPEP OR5K2 OR2H1 OR11A1 PITRM1 OR5AP2 PIK3IP1
KCNAB1 DEFB125 TBX15 GPT2 NXF3 OR2T11 ATXN7L3B HTR3C CCDC60 OTOA KCTD6 TSKU TECRL LRTM3 PEX19 KRTAP9-7 IL12B NEK5 OR4E2 NDNF SEPSECS FAM170B H3-7 ZNF449 OR2T12
TMSB15C GNG11 VPS13A MYH10 AKR1C4 DCAF13 PRELID3B AIG1 FAM177A1 TLR3 MAGIX TYW5 MAIP1 EEF2KMT FRG2C OR4A47 PLS3 COL4A2 UGT2A3 PGAM4 ZSWIM8 HLA-DOB OR6B1 RNF141 DLK2
RNF133 MRPL54 VANGL1 PLSCR2 DEPDC4 SCYL2 OR52K1 NCKAP5 SH3BGRL2 OR8J3 AHCYL1 GNB4 NAA35 FAM162A CDK19 COL6A5 TENT2 ANKRD34C FAM186A LRRK2 TRIM43B PGC TSEN15 HPCAL1 BANF2
MCM5 FABP12 H2AP OR10AG1 CCND1 PLA1A CRYBA1 CD40LG PPIL2 FAM8A1 CXCR2 FABP9 MOGAT2 CAPN12 TRPV5 OAS3 DKK2 SMPDL3A RNF128 SLC4A5 TBCE KMO KLRB1 HSD3B2 OR1R1
AGPS NFE2L2 RGPD1 CNTN6 SLC35A1 SS18L2 LSM6 POFUT3 MSANTD3-TMEFF1 SEPTIN2 MOCS2 ZNF474 ZNF475 SEMA6D RGS2 ADAM22 PYDC2 DEFB130B SLC9A9 MTHFD2L OR4S2 UTP14C BAZ1A CHRNA6 IQCB1
INSYN2B POC5 SLC31A1 TSGA13 SPMIP2 IL20RB ABCC2 SNX6 OR4F15 KRTAP2-3 DNAJC25 DNAJC25-GNG10 SPATA31F3 DIAPH3 SGCA SCG2 HLF BMAL1 OR1G1 CORO7-PAM16 MNDA SIKE1 SCAP SLC14A2 PBOV1
OR10J5 OASL MGAT4D SLC2A5 BDKRB2 TSG101 BAAT CFTR FKBP15 FIGN TMEM117 SRY IQCF2 OSTC SF3B3 COG4 SMR3A DNAJB14 CYP4B1 NCK2 FAM111A COG6 KRT1 LEO1 FOXD4L4
FOXD4L1 FOXD4L3 IFNA16 OR52B6 OR5AN1 DCDC2B ALDH1B1 MARVELD2 ARIH2 CCL26 FBXO38 USP53 FHIP2A M6PR KCNJ16 IMPG1 SPRR3 FRRS1 KRT24 HADHB RAP2C CDH11 C1GALT1 ACOX3 CHEK1
DEFB132 MIPEP MXRA8 CYP2D7 MPP7 AADACL2 TRDN OR2M7 HCCS TGFBR3 TEX50 OR51A2 NOPCHAP1 RXFP4 ZC2HC1B APLP1 NANOS1 CCNB3 KRTAP26-1 FTSJ1 SEC61A1 NIF3L1 PPIL3 BIVM-ERCC5 BIVM
POGLUT2 ARB2A TPST2 NAB1 FAM169A PLCXD2 TRIM38 MNS1 OR2V2 GPC6 GSTK1 CAMK1G KIRREL3 BMERB1 MTNR1B UTP23 ZNF699 SELENOP ACSL3 B9D1 OR6N2 HIKESHI ATL1 FAR1 H3-3A
GOLGA8B KLHDC1 HELLS HOXC11 RNF180 CRYAB OR10G3 MMAA KLRC4-KLRK1 SLC25A53 SRBD1 MMP7 SEPTIN14 KRTAP3-3 TRIM48 TEKT2 ASB5 TMEM154 SLC9A4 DTD1 VPS52 CTBS RPS18 SPINK14 ZNF215
SOX17 LURAP1L ZMYM5 AKTIP FGFR4 MDFIC CC2D2B RNASE9 KIAA0319 CABCOCO1 GTPBP8 KLHL4 RPL21 DDX56 OTOGL GLCCI1 TRIM55 CCT6A PSPH PTPRQ RNF17 HTR5A AVIL TAF8 CCND3
CCDC81 DRD3 KRABD2 PDP2 FKBP7 POP7 OR12D3 SRRM1 PTP4A1 MCM8 OR1J2 FNDC3A GLS2 CACNA1A OR9G4 PKIA TBR1 ZNF93 GGA1 NCOA3 RFC3 SCUBE2 TRIML1 FUT4 PIWIL4
UBA1 ASCL4 TMED9 MEF2C OR4D1 CCDC85A APOBEC2 PPM1B PSMA6 FKBP14 ST8SIA4 OR2T1 RHCE EPHA3 CD36 MS4A4A ZRANB2 LINC02210-CRHR1 SMIM26 ZNF813 CLPTM1 ZFP14 NCMAP DEFB104B LCLAT1
RBM11 PRSS58 PROCR CCDC152 E2F7 LIMK2 MAPK6 GLRA3 TRIM67 AMER2 PABIR1 SPATA31E1 CNST PP2D1 SLC36A1 SLC12A3 CFHR2 OPN3 OR8U3 NPPB YY1 PPM1G DEPTOR SRGN SERPINB3
WFDC11 SREK1 CLCA4 ANKRD22 PBDC1 GJE1 BBS4 TAS2R3 ANO2 TRAK2 RSPH14 CD9 DHX29 MTREX CCT2 RUFY1 EIF3M ADCY10 LTBP1 TG DEFB121 MRPS21 SLMAP CLEC2D SLC26A3
OR2T27 SPATA31C1 TPSB2 MRPS22 MMRN1 RSKR MEIS1 RPS3 SIRT5 CGRRF1 LYRM9 GNE FHL5 PAX9 ECI2 ORM2 MS4A1 DNAJB13 MARS2 BTN3A1 ITPRID2 GOSR1 HSPA2 SOCS6 SSX4
CLIP4 GAPT KRTAP4-1 BPIFC CDH15 ISY1-RAB43 TAFA2 UGT1A7 FCSK VSTM5 SPACA5 RRP8 MTRF1L RPAP2 TOMM7 GKN1 IL17B FAM111B CNTNAP5 EPGN RAB10 PLA2G4A BCL11A CXCL8 BLNK
